prostate gland
Homo sapiens, TISSUES (Jensen lab), knowledge channel; confidence from 1 to 5

A firm partly muscular partly glandular body that is situated about the base of the mammalian male urethra and secretes an alkaline viscid fluid which is a major constituent of the ejaculatory fluid.

Identifier: BTO:0001129
Parent terms: is a male reproductive gland; is a internal male genital organ
Child terms with annotated genes: prostate gland epithelium (448)
Aspect: BrendaTissueOBO

Genes annotated directly: confidence 4, UniProtKB-RC (448):
A2M, ABCB5, ABHD17A, ACP3, ACTA1, ACTG2, ADAMTSL1, ADCK5, ADGRG1, ADRA1A, ADRA1D, ADRB2, AGBL1, AIF1, AIG1, AKT1S1, ALG5, ALS2CL, ANKMY2, ANKRD23, ANO4, ANTXR1, AP3M1, AR, ARG2,
ARHGAP27, ARHGEF10, ARHGEF12, ARHGEF26, ARMC10, ARPC4, ARPC4-TTLL3, ASXL1, ATG4A, ATP2C2, ATP5MK, ATP6AP2, ATRIP, AURKAIP1, AZGP1, BCAP29, BCL9L, BLVRA, BMPR1B, BMX, BSPRY, C11orf52, C18orf32, C5orf46, CALML4,
CAP2, CARHSP1, CBFA2T2, CCDC40, CCDC6, CCNG1, CELA2A, CELA3A, CENPP, CGAS, CHD1L, CHMP4A, CKS1B, CLDN5, CMPK2, CMTM6, CNOT7, COA7, COMMD4, COX17, COX20, COX7A2L, CPNE4, CS, CST6,
CSTF3, CTNNA1, CTRB2, CTSF, CTSL, CTSZ, CUL2, CWF19L2, CXCL10, CYP4F22, DAZAP1, DCBLD2, DDI2, DDX52, DGKE, DHX15, DMPK, DNAAF19, DNAJC25, DPP4, DPY19L3, DRG1, DUOXA1, EBPL, EDNRB,
EIF5A, ELOVL7, ENDOV, ENPP3, EPHX2, EPS8L2, ERGIC2, ERLIN2, ESR2, ETAA1, F3, FAM162A, FAM24B, FCER1A, FGF8, FHOD1, FKBP15, FOLH1, FSCN3, G3BP1, GABPB1, GAPT, GBP3, GCNT2, GIMAP2,
GLIPR2, GLT8D2, GNAQ, GOLPH3, GPR157, GPS1, GPX2, GRB7, GRINA, GRIPAP1, GRK5, GTF2B, HAS3, HECTD3, HEXIM2, HGD, HINT1, HNMT, HOXB13, HPGD, HPSE2, HS3ST1, HSD17B2, HSD17B6, HSPBAP1,
IFIT1, IFNGR1, IKBIP, IL11, IL13RA2, IL17RE, ILDR1, INPP4B, IRX4, ITGA4, ITPRID2, IWS1, J3QL51_HUMAN, KANSL1L, KAT7, KCNN4, KGD4, KLC4, KLK11, KLK2, KLK3, KLK7, KRCC1, KRT80, LCP1,
LCP2, LEPROT, LGALS8, LIG3, LIG4, LNX1, LOC440335, LRFN4, LTF, LUM, LZTS2, MAGEA3, MANEAL, MAP7D3, MARVELD3, MBD1, MED20, MED31, MFSD1, MGST1, MICAL2, MLLT10, MON2, MRPS18A, MRRF,
MSMP, MT1H, MTBP, MTREX, MUC6, MYL2, NAA38, NBL1, NEDD4L, NKX3-1, NOG, NPPA, NR2C2, NSUN3, NT5C3A, NTF4, NUDT16L1, ODF2L, OR51E1, OR51E2, ORAI1, ORMDL2, OTUD7B, OTULIN, P2RX2,
P2RY12, PAFAH2, PAK1IP1, PAXIP1, PCDHB13, PCM1, PDE11A, PDE5A, PDE9A, PDGFC, PDK2, PEF1, PFDN2, PFDN4, PFKP, PHC2, PHETA1, PHF19, PIGB, PIH1D2, PIK3C2G, PIN4, PIP, PLA2G2A, PLEKHM3,
PLPP1, PNMA1, PNRC2, POTED, POTEE, PPIB, PPM1M, PPP1CB, PPP1R3F, PPT1, PRAC1, PRELID2, PRLR, PRNP, PRSS1, PRSS8, PSMA1, PSMC1, PTGDS, PTN, PTPRG, PUS10, PUS7L, QTGAL, RAB27B,
RAB37, RABIF, RANBP9, RANGRF, RARRES2, RASL12, RASSF6, RBM25, RBM28, RBM44, RBPMS2, RCAN3, RDH11, RET, RLN1, RLN2, RNASE1, RNASEK, RNF14, RNF144B, RPL17, RPL21, RPL31, RPL35, RPL41,
RPLP2, RPS11, RPS17, RPS26, RPS28, RSRC1, RUSF1, S100A4, S100Z, SACK1H, SARNP, SAXO6, SCAF11, SCAPER, SCARB1, SDF4, SEL1L3, SEMG1, SERBP1, SERPINB5, SFXN1, SH2D4A, SHARPIN, SHISA3, SIKE1,
SIRT1, SLA2, SLC10A7, SLC16A10, SLC25A27, SLC25A3, SLC25A45, SLC26A2, SLC2A4RG, SLC2A5, SLC39A2, SLC45A3, SLC4A4, SLCO2A1, SLIRP, SMAD3, SMCO3, SMIM14, SMN1, SMN2, SNRNP70, SOX12, SP8, SPC25, SPDEF,
SPHK2, SPMIP8, SRP14, SRPX, SRSF7, SSR3, ST14, STEAP2, STOX1, SUB1, SULF1, SUMF1, SUMF2, SUPT20H, SUSD2, TAF5, TCAP, TECR, TES, TFAP2A, TGFB3, TGFBR1, TGM4, TGOLN2, THAP12,
TLL1, TLR2, TLR5, TMEM11, TMEM126A, TMEM156, TMEM168, TMEM182, TMEM254, TMEM68, TMEM71, TMPRSS2, TNFRSF10D, TNFRSF6B, TOB1, TOMM6, TP63, TRA2A, TRAPPC2, TRMT10C, TRMT112, TRPC4AP, TRPM4, TRPM8, TRPS1,
TSC22D3, TSPAN31, TWF1, TYW1, UBE2E2, UBE2G1, UBE3B, UGT2B17, UTP15, UTP6, VANGL1, VCL, VCPKMT, VDR, VIP, VIPR1, VPS35, VPS37A, VTCN1, VWA1, WASHC3, WDR83OS, WFDC1, WNT7B, ZBTB10,
ZBTB46, ZBTB8A, ZFPM2, ZGLP1, ZMYND19, ZNF100, ZNF18, ZNF207, ZNF300, ZNF385A, ZNF385B, ZNF510, ZNF552, ZNF567, ZNF577, ZNF580, ZNF626, ZNF746, ZNF776, ZNF814, ZNF879, ZNHIT3, ZWILCH
